Organism: Homo sapiens
Source: Gene Ontology annotations
Aspect: cellular component
Evidence codes: EXP inferred from experiment; IDA direct assay; IEA electronic annotation; ISS sequence or structural similarity

Genes annotated directly (8):
- HLA-DRB3 (major histocompatibility complex, class II, DR beta 3): located in, ISS; IEA
- STX17 (syntaxin 17): located in, IDA PMID:37821429
- PLEKHM1 (pleckstrin homology and RUN domain containing M1): located in, EXP PMID:25498145; IEA
- HLA-DRA (major histocompatibility complex, class II, DR alpha): located in, EXP PMID:17182262; IEA
- RAB39A (RAB39A, member RAS oncogene family): located in, IDA PMID:37821429; IEA
- HLA-DRB1 (major histocompatibility complex, class II, DR beta 1): located in, EXP PMID:17182262; IEA
- RAB39B (RAB39B, member RAS oncogene family): located in, EXP PMID:37821429; IEA
- RAB30 (RAB30, member RAS oncogene family): located in, IDA PMID:26771875; IEA

GO term: autolysosome membrane
A lipid bilayer that surrounds an autolysosome, a single-membrane-bounded vesicle in which endogenous cellular material is degraded.
Identifier: GO:0120281
Parent terms: is a lysosomal membrane; part of autolysosome
